Transcription factor: ZNF425 (zinc finger protein 425)
Species: Homo sapiens
Database: ChEA3 tissue library, other lower GI
Content: genes co-expressed with the factor in samples of this tissue

Co-expressed genes (300):
C9orf85, STMP1, RNF214, ZNF2, PFDN4, DPF1, PRR3, UTP23, TPRKB, IFT20, CCDC59, TMSB15B, NME6, CEP19, PCGF1, ARB2A, SMNDC1, CMC2, METAP2, CFAP36, RP11-211G3.2, HMGXB4, TMEM14B, UPF3A, RILPL1,
METTL27, MED30, ZC3H8, TCEANC2, LSM5, COMMD3-BMI1, RPS27L, FSAF1, PHF5A, SNRPB2, TIPIN, MSL3B, SLC24A1, TMEM60, C8orf76, MAGOHB, SUMO2, SSR3, WBP4, CAMTA1, LDOC1, LIN7B, MPLKIP, RABEPK, ARL10,
TMA16, YAE1, TTF1, B3GALT6, STX8, LSM3, THG1L, NUFIP1, NMT2, XPNPEP3, IMMP1L, SREK1IP1, LSM10, PHAX, PSMG1, SDHAF3, EVA1B, SWSAP1, ZNF724, ZNF599, DNAJC8, CHIC2, WASHC3, SERF1B, TFAP4,
POLB, CTD-2369P2.12, RPL26L1, OSGEP, ZNF738, RP11-7D5.2, LRRC42, RFNG, C2orf76, NAGK, CEP63, NOA1, TRIAP1, FDXR, KATNA1, POLR3GL, ATG12, MRPL19, RPL22, RFX1, FIZ1, SOX4, MAGOH, TAF11, ZNF497,
CFDP1, NBDY, FKBP7, PEMT, BORCS7, HOXA10, GPATCH11, CMC1, BRF2, RRP15, SARDH, GTF2A2, REXO2, SCNM1, HCFC1R1, SARNP, P3H4, SPRYD7, KRTAP9-6, SNRNP27, NDUFAF2, ADPRM, NEFM, LIPT1, USE1,
RPF1, MRPL48, ASB8, PFDN1, IFT43, NUDT19, ARL3, MED31, MRPL22, TBCA, FUZ, ISY1, NME3, METTL5, ACTR8, SPRYD4, BBLN, ENY2, RPP30, BEX3, SEZ6L2, NDUFAF1, RBMX2, PPP2R3C, TOP1,
CKAP2, CRYBB2P1, TCEAL9, PIGP, MRPL57, GPR137, HINT3, GPX7, PLEKHF1, MEAF6, DRAP1, EXOSC1, COX6C, RAD51C, POLR2J, FRG1, S100A13, DNAJC4, RPL13AP2, TMEM223, COPS9, CAVIN3, CAMLG, LY6K, CKLF,
TSLIG1, BAD, ELOF1, TMEM14A, SPAG16, ESS2, BRD3, ZNF580, C12orf57, RP4-765C7.2, MZT2B, MZT2A, WBP1, RBM43, FRG1HP, ARL2, RAE1, C19orf12, NDUFAF3, TCHP, SWI5, EIF2B3, OXLD1, UPP1, EMC6,
LYAR, KRT10, DYRK4, UQCC2, MRM2, THOC7, PHPT1, GTF2H5, MRPS21, RWDD1, TIMM9, PRKRIP1, PDCD5, SNHG33, SNRPE, IFT38, PMS2P4, RHNO1, NKAPD1, DNAJC19, RAB24, WDR54, MAP7D3, PIN4, METRN,
TADA3, TRIM11, EIF3J, C19orf25, RPLP2, SPCS1, CETN3, MRPL27, TAF7L, KRT10-AS1, CBX3, MRPS18B, PUS3, THAP8, A1BG, VKORC1, POLR2F, AK6, DDX46, RBP7, POMP, CINP, ZCRB1, NAA38, SDHAF4,
GTPBP3, TCEAL7, ZNF500, YTHDC1, MRPL43, ZBTB8A, CCDC174, SNRPD1, COA4, CUTA, CMSS1, TCEA2, RPL34, GPX8, DBP, HDDC2, RNASEK, CHEK2, RPL37, SNRPD3, ACD, YIF1A, APOBEC3C, DTD2, VMA22,
DRC8, ANAPC15, DCTN3, MESD, RPS15A, SEC11A, MRPL55, FAM74A4, MITD1, COQ6, SERF1A, TMEM8B, EEF1AKMT1, SF3B6, ACYP1, RTL8A, METTL22, MRPL44, YBEY, EIF1B, F10, UQCC5, RPP21, PRAF2, PPIH
